Organism: Homo sapiens
Source: miEAA, miRTarBase mature

microRNAs (1):
- hsa-miR-335-5p

microRNA set: LINC01599
